Relations of Homo sapiens EOMES in curated interaction databases, through Pathway Commons

EOMES interacts with OTP (IntAct/BioGRID) [PMID 32296183]; PFDN1 (IntAct/BioGRID) [PMID 21900206].